Organism: Canis lupus familiaris
Source: Gene Ontology annotations
Aspect: biological process
Evidence codes: IEA electronic annotation

Genes annotated directly (3):
- A0A8I3S379: involved in, IEA
- SLC26A7 (solute carrier family 26 member 7): involved in, IEA
- SLC5A8 (solute carrier family 5 member 8): involved in, IEA

GO term: nitrate transmembrane transport
The directed movement of nitrate into, out of or within a cell, or between cells, by means of some agent such as a transporter or pore.
Identifier: GO:0015706
Parent terms: is a transmembrane transport; is a nitrate import
